Perioral hyperkeratosis
Homo sapiens, Human Phenotype Ontology gene annotations

Increased thickness of the stratum corneum (the outer layer of the skin) in the skin surrounding the mouth.

Identifier: HP:0033707
Parent terms: is a Periorificial hyperkeratosis

Genes with this phenotype in their diseases (2):
- KRT16 (keratin 16): palmoplantar keratoderma, nonepidermolytic, focal 1 (OMIM:613000)
- PERP (p53 apoptosis effector related to PMP22): Olmsted syndrome 2 (OMIM:619208, 5/5)
